# insulin-like growth factor I binding (GO:0031994)

Organism: Homo sapiens
Source: miEAA, GO Annotations indirect mature

microRNAs (463):
hsa-miR-7110-3p hsa-miR-16-5p hsa-miR-548at-5p hsa-miR-181b-5p hsa-miR-4447 hsa-miR-675-3p hsa-miR-5010-5p hsa-miR-7978 hsa-miR-6133 hsa-miR-4472 hsa-miR-203a-3p hsa-miR-6831-5p hsa-miR-138-1-3p hsa-miR-5006-3p hsa-miR-4756-5p hsa-miR-138-5p hsa-miR-587 hsa-miR-4458 hsa-miR-3941 hsa-miR-548as-3p hsa-miR-193b-3p hsa-miR-6836-5p hsa-miR-6728-5p hsa-miR-3919 hsa-miR-6088
hsa-miR-3662 hsa-miR-6763-5p hsa-miR-548u hsa-miR-1468-3p hsa-let-7e-5p hsa-miR-4784 hsa-miR-8060 hsa-miR-4733-3p hsa-miR-224-3p hsa-miR-567 hsa-miR-1238-5p hsa-miR-6883-5p hsa-miR-3180-5p hsa-miR-4641 hsa-miR-625-3p hsa-miR-6511a-5p hsa-miR-520a-3p hsa-miR-1909-5p hsa-miR-30c-1-3p hsa-miR-6817-3p hsa-miR-551b-5p hsa-miR-186-5p hsa-miR-196a-5p hsa-miR-939-5p hsa-miR-623
hsa-miR-363-5p hsa-miR-3165 hsa-miR-149-3p hsa-miR-331-3p hsa-miR-4539 hsa-miR-6882-5p hsa-miR-324-3p hsa-miR-33a-3p hsa-miR-548ap-3p hsa-miR-520d-3p hsa-miR-503-5p hsa-miR-510-3p hsa-miR-1343-5p hsa-miR-26b-5p hsa-miR-210-3p hsa-miR-6796-5p hsa-miR-450a-2-3p hsa-miR-6808-5p hsa-miR-183-5p hsa-miR-3916 hsa-miR-3925-5p hsa-miR-3927-3p hsa-miR-1253 hsa-miR-24-3p hsa-miR-5571-5p
hsa-miR-597-5p hsa-miR-450a-1-3p hsa-miR-34a-5p hsa-miR-4728-5p hsa-miR-6129 hsa-miR-155-5p hsa-miR-6785-5p hsa-let-7a-2-3p hsa-miR-3191-5p hsa-miR-302c-3p hsa-miR-182-5p hsa-miR-583 hsa-miR-7157-5p hsa-miR-217-5p hsa-miR-1275 hsa-miR-4307 hsa-miR-99a-5p hsa-miR-5580-3p hsa-miR-3150a-3p hsa-miR-5090 hsa-miR-6124 hsa-miR-6760-5p hsa-miR-3935 hsa-miR-34c-5p hsa-let-7c-5p
hsa-miR-140-5p hsa-miR-8056 hsa-miR-603 hsa-miR-6731-5p hsa-miR-375-3p hsa-miR-126-3p hsa-miR-520a-5p hsa-miR-1321 hsa-miR-584-5p hsa-miR-4299 hsa-let-7a-5p hsa-miR-1273h-5p hsa-miR-194-5p hsa-miR-4727-5p hsa-let-7g-5p hsa-miR-3122 hsa-miR-152-3p hsa-miR-548az-5p hsa-miR-140-3p hsa-miR-6851-5p hsa-miR-3151-5p hsa-miR-4306 hsa-miR-342-3p hsa-miR-6127 hsa-miR-5003-5p
hsa-miR-6764-5p hsa-miR-940 hsa-miR-301a-3p hsa-miR-653-5p hsa-miR-502-5p hsa-miR-6742-5p hsa-miR-6770-5p hsa-miR-5001-3p hsa-miR-224-5p hsa-miR-4531 hsa-miR-4726-3p hsa-miR-2467-3p hsa-miR-548aa hsa-miR-1294 hsa-miR-7161-5p hsa-miR-4701-5p hsa-miR-32-5p hsa-miR-548l hsa-miR-380-3p hsa-miR-141-3p hsa-miR-6861-3p hsa-miR-130a-3p hsa-miR-142-3p hsa-miR-185-5p hsa-miR-4639-3p
hsa-miR-6811-5p hsa-miR-450b-3p hsa-miR-323b-3p hsa-miR-548ah-5p hsa-miR-5586-3p hsa-miR-3176 hsa-miR-17-5p hsa-miR-499a-3p hsa-miR-6132 hsa-miR-486-3p hsa-miR-6774-5p hsa-miR-340-5p hsa-miR-223-5p hsa-miR-373-3p hsa-miR-548bb-3p hsa-miR-1252-3p hsa-miR-548q hsa-miR-7108-3p hsa-miR-29b-3p hsa-miR-491-3p hsa-miR-520c-3p hsa-miR-98-5p hsa-miR-99b-5p hsa-miR-100-5p hsa-miR-377-3p
hsa-miR-494-3p hsa-miR-542-3p hsa-miR-4495 hsa-miR-563 hsa-miR-1910-3p hsa-miR-6799-5p hsa-miR-106a-3p hsa-miR-195-3p hsa-miR-635 hsa-miR-544a hsa-miR-511-3p hsa-miR-125a-3p hsa-miR-302d-3p hsa-miR-3125 hsa-miR-3200-5p hsa-miR-4525 hsa-miR-376a-3p hsa-miR-5705 hsa-miR-892b hsa-miR-4755-3p hsa-miR-4511 hsa-miR-197-5p hsa-miR-302e hsa-miR-4260 hsa-miR-211-5p
hsa-miR-548z hsa-miR-6727-5p hsa-miR-15b-3p hsa-miR-3689b-3p hsa-miR-6876-5p hsa-miR-4295 hsa-miR-320a-3p hsa-miR-570-3p hsa-miR-125b-5p hsa-miR-378a-3p hsa-let-7f-5p hsa-miR-148a-3p hsa-miR-146a-5p hsa-miR-4789-5p hsa-miR-5582-3p hsa-miR-4670-3p hsa-miR-6507-5p hsa-miR-548ar-3p hsa-miR-4665-5p hsa-miR-548a-3p hsa-miR-4797-3p hsa-miR-6873-3p hsa-miR-6745 hsa-miR-124-3p hsa-miR-449b-5p
hsa-miR-548d-3p hsa-miR-548e-3p hsa-miR-548ac hsa-miR-7110-5p hsa-miR-1277-5p hsa-miR-484 hsa-miR-1224-5p hsa-miR-525-5p hsa-miR-630 hsa-miR-6511b-5p hsa-miR-193a-3p hsa-miR-379-3p hsa-miR-21-5p hsa-miR-7855-5p hsa-miR-6751-5p hsa-miR-371b-3p hsa-let-7i-5p hsa-miR-6775-5p hsa-miR-885-3p hsa-miR-383-3p hsa-miR-3689a-3p hsa-miR-3162-5p hsa-miR-376c-3p hsa-miR-5572 hsa-miR-6130
hsa-miR-4689 hsa-miR-6738-3p hsa-miR-6762-3p hsa-miR-3689d hsa-miR-30b-3p hsa-miR-30c-5p hsa-miR-6089 hsa-miR-8071 hsa-miR-6797-5p hsa-miR-3190-3p hsa-miR-454-3p hsa-miR-3613-3p hsa-miR-297 hsa-miR-488-5p hsa-miR-518c-5p hsa-miR-5000-5p hsa-miR-4433b-5p hsa-miR-4476 hsa-miR-206 hsa-miR-3666 hsa-miR-139-5p hsa-miR-329-3p hsa-miR-6722-3p hsa-miR-5681a hsa-miR-214-5p
hsa-miR-629-3p hsa-miR-17-3p hsa-miR-6859-5p hsa-miR-7977 hsa-miR-769-3p hsa-miR-6824-3p hsa-miR-4800-5p hsa-miR-6083 hsa-miR-616-3p hsa-miR-4770 hsa-miR-30c-2-3p hsa-miR-6084 hsa-miR-4434 hsa-miR-577 hsa-miR-548h-3p hsa-miR-10b-3p hsa-miR-204-5p hsa-miR-3157-3p hsa-miR-380-5p hsa-miR-3934-5p hsa-miR-133a-3p hsa-miR-548t-3p hsa-miR-410-3p hsa-miR-6804-5p hsa-miR-1271-5p
hsa-miR-133b hsa-miR-190a-3p hsa-miR-548c-3p hsa-miR-34a-3p hsa-miR-466 hsa-miR-4796-3p hsa-miR-492 hsa-miR-150-3p hsa-miR-4710 hsa-miR-4310 hsa-miR-18a-3p hsa-miR-1226-3p hsa-miR-5190 hsa-miR-3609 hsa-miR-6867-5p hsa-miR-6788-5p hsa-miR-6077 hsa-miR-202-3p hsa-miR-486-5p hsa-miR-548az-3p hsa-miR-29a-3p hsa-miR-4668-5p hsa-miR-5703 hsa-miR-1909-3p hsa-miR-759
hsa-miR-4510 hsa-miR-4797-5p hsa-miR-3175 hsa-let-7g-3p hsa-miR-4268 hsa-miR-1-3p hsa-miR-4446-5p hsa-miR-3928-5p hsa-miR-1827 hsa-miR-539-5p hsa-let-7d-5p hsa-miR-885-5p hsa-miR-449c-5p hsa-miR-122-5p hsa-miR-6779-5p hsa-miR-9500 hsa-miR-449a hsa-miR-143-3p hsa-miR-4433a-5p hsa-miR-148b-3p hsa-miR-7151-5p hsa-miR-215-5p hsa-miR-5690 hsa-miR-301b-3p hsa-miR-18b-3p
hsa-miR-520b-3p hsa-miR-1915-3p hsa-miR-4500 hsa-miR-7109-5p hsa-miR-2682-5p hsa-miR-6825-5p hsa-miR-3915 hsa-miR-532-5p hsa-miR-7-5p hsa-miR-6780a-5p hsa-miR-4719 hsa-miR-125b-1-3p hsa-miR-5693 hsa-miR-6740-5p hsa-miR-6803-5p hsa-miR-3689c hsa-miR-5089-5p hsa-miR-4748 hsa-miR-3124-3p hsa-let-7b-5p hsa-miR-4723-5p hsa-miR-4264 hsa-miR-1229-3p hsa-miR-448 hsa-miR-501-5p
hsa-miR-92a-3p hsa-miR-4464 hsa-miR-411-3p hsa-miR-372-3p hsa-miR-7106-5p hsa-miR-3119 hsa-miR-29c-3p hsa-miR-34b-5p hsa-miR-3913-5p hsa-miR-4508 hsa-miR-1249-5p hsa-miR-192-5p hsa-miR-522-3p hsa-miR-338-3p hsa-miR-197-3p hsa-miR-1264 hsa-miR-3617-3p hsa-miR-125b-2-3p hsa-miR-335-5p hsa-miR-223-3p hsa-miR-4708-5p hsa-miR-7111-5p hsa-miR-764 hsa-miR-659-5p hsa-miR-4516
hsa-miR-218-5p hsa-miR-3646 hsa-miR-8085 hsa-miR-145-5p hsa-miR-4789-3p hsa-miR-499b-3p hsa-miR-548t-5p hsa-miR-1270 hsa-miR-362-3p hsa-miR-4773 hsa-miR-6884-3p hsa-miR-4633-5p hsa-miR-3148 hsa-miR-15b-5p hsa-miR-548f-3p hsa-miR-4758-5p hsa-miR-520e-3p hsa-miR-6858-5p hsa-miR-6806-3p hsa-miR-6764-3p hsa-miR-4655-5p hsa-miR-3928-3p hsa-miR-92b-3p hsa-miR-6794-3p hsa-miR-5011-5p
hsa-miR-8485 hsa-miR-4284 hsa-miR-592 hsa-miR-302b-3p hsa-miR-4755-5p hsa-miR-1913 hsa-miR-4643 hsa-miR-5698 hsa-miR-6513-5p hsa-miR-4739 hsa-miR-3163 hsa-miR-7-1-3p hsa-miR-4328 hsa-miR-887-5p hsa-miR-545-5p hsa-miR-4456 hsa-miR-3150b-3p hsa-miR-6870-5p hsa-miR-6893-5p hsa-miR-30a-5p hsa-miR-491-5p hsa-miR-497-5p hsa-miR-195-5p hsa-miR-130b-3p hsa-miR-6830-3p
hsa-miR-548n hsa-miR-625-5p hsa-miR-96-5p hsa-miR-4644 hsa-miR-16-2-3p hsa-miR-383-5p hsa-miR-5579-5p hsa-miR-302a-3p hsa-miR-4535 hsa-miR-588 hsa-miR-4423-3p hsa-miR-3922-3p hsa-miR-7161-3p
